GO term: positive regulation of protein localization to membrane
Species: Bos taurus
Database: Gene Ontology annotations
Description: Any process that activates or increases the frequency, rate or extent of protein localization to membrane.
Identifier: GO:1905477
Synonyms: positive regulation of protein localisation in membrane; positive regulation of protein localization in membrane; up regulation of protein localisation in membrane; up regulation of protein localization in membrane; up regulation of protein localization to membrane; up-regulation of protein localisation in membrane
Parent terms: is a positive regulation of cellular process; is a positive regulation of protein localization; is a regulation of protein localization to membrane
Regulates: positively regulates protein localization to membrane
Child terms with annotated genes: positive regulation of protein localization to plasma membrane (38); positive regulation of protein localization to ciliary membrane (1); positive regulation of receptor clustering (6)
Aspect: biological process
Evidence codes: IEA electronic annotation

Genes annotated directly (3):
- DSG3 (desmoglein 3): involved in, IEA
- PIK3CA (phosphatidylinositol-4,5-bisphosphate 3-kinase catalytic subunit alpha): involved in, IEA
- PKP1 (plakophilin 1): involved in, IEA

Further genes annotated to more specific terms (44):
- ATP2C1 (ATPase secretory pathway Ca2+ transporting 1)
- ZDHHC5 (zinc finger DHHC-type palmitoyltransferase 5)
- EPHA3 (EPH receptor A3)
- AKT1 (AKT serine/threonine kinase 1)
- CLN3 (CLN3 lysosomal/endosomal transmembrane protein, battenin)
- KIF5B (kinesin family member 5B)
- LRP4 (LDL receptor related protein 4)
- NKD2 (NKD inhibitor of WNT signaling pathway 2)
- EFCAB7 (EF-hand calcium binding domain 7)
- STX3 (syntaxin 3)
- RAMP3 (receptor activity modifying protein 3)
- CNST (consortin, connexin sorting protein)
- ITGB1 (integrin subunit beta 1)
- CLIP3 (CAP-Gly domain containing linker protein 3)
- PLS1 (plastin 1)
- PRKCI (protein kinase C iota)
- LRP1 (LDL receptor related protein 1)
- SPTBN1 (spectrin beta, non-erythrocytic 1)
- PIK3R1 (phosphoinositide-3-kinase regulatory subunit 1)
- GPER1 (G protein-coupled estrogen receptor 1)
- CIB1 (calcium and integrin binding 1)
- RACK1 (receptor for activated C kinase 1)
- ITGA3 (integrin subunit alpha 3)
- WNK3 (WNK lysine deficient protein kinase 3)
- DSG1 (desmoglein 1)
- EGFR (epidermal growth factor receptor)
- ARHGEF16 (Rho guanine nucleotide exchange factor 16)
- AGR2 (anterior gradient 2, protein disulphide isomerase family member)
- LAMA1 (laminin subunit alpha 1)
- MESD (mesoderm development LRP chaperone)
- CD81 (CD81 molecule)
- PRKACA (protein kinase cAMP-activated catalytic subunit alpha)
- MUSK (muscle associated receptor tyrosine kinase)
- AKAP5 (A-kinase anchoring protein 5)
- ACSL3 (acyl-CoA synthetase long chain family member 3)
- PDPK1 (3-phosphoinositide dependent protein kinase 1)
- STAC2 (SH3 and cysteine rich domain 2)
- STAC3 (SH3 and cysteine rich domain 3)
- DPP10 (dipeptidyl peptidase like 10)
- PGRMC1 (progesterone receptor membrane component 1)
- ATP2B4 (ATPase plasma membrane Ca2+ transporting 4)
- STAC (SH3 and cysteine rich domain)
- ARF6 (ADP ribosylation factor 6)
- DAG1 (dystroglycan 1)
